Organism: Caenorhabditis elegans
Source: WormEnrichr library GO Cellular Component 2018
Set type: genes annotated to a Gene Ontology cellular component

Genes (15):
lin-5, tbb-2, dyn-1, rec-8, tbb-1, air-1, air-2, ify-1, dnc-2, dyrb-1, rmd-1, lfi-1, zyg-8, bmk-1, ric-8

Set: spindle microtubule (GO:0005876)
